Organism: Candidozyma auris
Source: Gene Ontology annotations
Aspect: biological process
Evidence codes: IEA electronic annotation

Genes annotated directly: acts upstream of or within, IEA (9):
B9J08_000437 B9J08_000880 B9J08_001258 B9J08_002569 B9J08_002724 B9J08_003338 B9J08_004917 B9J08_005241 B9J08_005418

Further genes annotated to more specific terms (2):
B9J08_001960, B9J08_004301

GO term: UV-damage excision repair
A DNA repair process that is initiated by an endonuclease that introduces a single-strand incision immediately 5' of a UV-induced damage site. UV-damage excision repair acts on both cyclobutane pyrimidine dimers (CPDs) and pyrimidine-pyrimidone 6-4 photoproducts (6-4PPs).
Identifier: GO:0070914
Synonyms: UV-damaged DNA endonuclease-dependent excision repair; UVDE-dependent excision repair; UVER
Parent terms: is a DNA repair; is a cellular response to UV
Child terms with annotated genes: DNA synthesis involved in UV-damage excision repair (2)
